chemical compound accumulation: increased (alpha-D-galactose 1-phosphate)
Saccharomyces cerevisiae S288C, Saccharomyces Genome Database phenotype annotations

Parent terms: is a chemical compound accumulation: increased

Genes whose perturbation gives this phenotype (1):
- GAL7 (UDP-glucose:hexose-1-phosphate uridylyltransferase): null, classical genetics, YPGal, increase levels of galactose 1-phosphate in this human GALT ortholog-based model of galactosemia; no PMID:28213126
